Organism: Rattus norvegicus
Source: Alliance of Genome Resources disease annotations
Evidence codes: IEA electronic annotation

Associated genes (2):
- Piezo1 (piezo-type mechanosensitive ion channel component 1): implicated via orthology, IEA based on pezo-1 (Cel)
- Piezo2 (piezo-type mechanosensitive ion channel component 2): implicated via orthology, IEA based on PIEZO2 (Hsa), pezo-1 (Cel)

Disease: distal arthrogryposis type 5
A distal arthrogryposis characterized by distal arthrogryposis with ocular abnormalities that has material basis in heterozygous gain of function mutation in the PIEZO2 gene on chromosome 18p11.22-p11.21.
Identifier: DOID:0111608
Synonyms: arthrogryposis-oculomotor limitation-electroretinal anomalies syndrome; arthrogryposis with oculomotor limitation and electroretinal abnormalities; DA5; DAIIB; distal arthrogryposis type IIb; distal arthrogryposis with ophthalmoplegia
Parent terms: is a distal arthrogryposis; is a autosomal dominant disease; is a ophthalmoplegia; is a retinal disease
